Set: PA(P-16:0e/18:2(9Z,12Z))
Species: Homo sapiens
Database: Harmonizome dataset HMDB Metabolites of Enzymes
Link: http://www.hmdb.ca/metabolites/HMDB11155
Set type: metabolite
Association: protein-metabolite associations by manual literature curation
Measurement: association by literature curation

Genes (49):
- AGAP2 (ArfGAP with GTPase domain, ankyrin repeat and PH domain 2)
- AGPAT4 (1-acylglycerol-3-phosphate O-acyltransferase 4)
- PLPP2 (phospholipid phosphatase 2)
- DGKK (diacylglycerol kinase kappa)
- LIPI (lipase I)
- PLPP3 (phospholipid phosphatase 3)
- ATP9A (ATPase phospholipid transporting 9A)
- PLD2 (phospholipase D2)
- DDHD2 (DDHD domain containing 2)
- AGPAT5 (1-acylglycerol-3-phosphate O-acyltransferase 5)
- PLPP1 (phospholipid phosphatase 1)
- LIPH (lipase H)
- AGPAT2 (1-acylglycerol-3-phosphate O-acyltransferase 2)
- AGK (acylglycerol kinase)
- ATP8B1 (ATPase phospholipid transporting 8B1)
- AGAP1 (ArfGAP with GTPase domain, ankyrin repeat and PH domain 1)
- PLPPR5 (phospholipid phosphatase related 5)
- PLPP5 (phospholipid phosphatase 5)
- MOGAT2 (monoacylglycerol O-acyltransferase 2)
- ATP8A1 (ATPase phospholipid transporting 8A1)
- ATP8B3 (ATPase phospholipid transporting 8B3)
- ATP10A (ATPase phospholipid transporting 10A (putative))
- ATP8A2 (ATPase phospholipid transporting 8A2)
- RAB11FIP2 (RAB11 family interacting protein 2)
- ATP11C (ATPase phospholipid transporting 11C (ATP11C blood group))
- ATP11A (ATPase phospholipid transporting 11A)
- AGPAT1 (1-acylglycerol-3-phosphate O-acyltransferase 1)
- ATP8B2 (ATPase phospholipid transporting 8B2)
- AGPAT3 (1-acylglycerol-3-phosphate O-acyltransferase 3)
- NAPEPLD (N-acyl phosphatidylethanolamine phospholipase D)
- ATP11B (ATPase phospholipid transporting 11B (putative))
- ACAP2 (ArfGAP with coiled-coil, ankyrin repeat and PH domains 2)
- OSBPL2 (oxysterol binding protein like 2)
- PDE4D (phosphodiesterase 4D)
- DDHD1 (DDHD domain containing 1)
- ACAP1 (ArfGAP with coiled-coil, ankyrin repeat and PH domains 1)
- DGKH (diacylglycerol kinase eta)
- LCLAT1 (lysocardiolipin acyltransferase 1)
- PLTP (phospholipid transfer protein)
- PLPP4 (phospholipid phosphatase 4)
- ATP10D (ATPase phospholipid transporting 10D (putative))
- PLPP7 (phospholipid phosphatase 7 (inactive))
- ATP10B (ATPase phospholipid transporting 10B (putative))
- ATP8B4 (ATPase phospholipid transporting 8B4 (putative))
- OSBPL1A (oxysterol binding protein like 1A)
- DGKG (diacylglycerol kinase gamma)
- PLPP6 (phospholipid phosphatase 6)
- PLCD3 (phospholipase C delta 3)
- PLPPR4 (phospholipid phosphatase related 4)
